RELB (RELB proto-oncogene, NF-kB subunit)
Homo sapiens, ChEA3 tissue library, adipose

Content: genes co-expressed with the factor in samples of this tissue

Co-expressed genes (300):
NFKB2, BCL3, ICAM1, CCL2, SOCS1, SH2B2, A4GALT, SBNO2, EHD1, C2CD4B, NXT1, SERTAD1, GADD45B, TRAF2, TNFRSF4, TRMT61A, CX3CL1, BCAR1, TSSC4, CH507-9B2.1, BATF3, CITED4, SHB, PIM3, ZNF787,
RRS1, RELA, TNIP2, METRNL, RARA, TLNRD1, NFKBIB, UBE2J2, PPRC1, TUSC1, IRF7, CDC42EP2, DOHH, ZNF598, LIME1, TNFAIP1, AXIN1, PPAN, CSNK1G2, NR1H2, CXCL2, IRF1, MED26, DHX34, DDA1,
SPATA2L, CACTIN, TOLLIP, EMC6, KLC2, SIRT6, MBD3, ARL4D, TMUB1, FAM20C, GRINA, SELENOM, TNFRSF1A, IRF2BP1, DNAJB1, ARFRP1, ZGPAT, MRPL38, SH3TC1, NFIL3, PUF60, NECTIN2, TAP1, SSBP4, ARID5A,
DDX39A, MMP17, APBA3, UBALD1, MIDN, MZT2B, JUND, CXXC5, LRG1, TRIM47, ADAT3, ERF, SPSB1, GMEB2, RGS19, RBM42, ITPKC, TMEM250, CTDP1, DOT1L, DNAJA1, ZBTB17, CAPN15, PLK3, TYMP,
TNFRSF6B, ZNF768, MRM1, MAP3K10, SCAND1, CDC42EP4, CEBPB, UGCG, HELZ2, ZNF672, IL4R, WHRN, MYC, ZC3H3, KLF16, UQCC4, DVL1, SLC29A2, FAM89B, CTU1, SLC12A7, ELL, NEURL2, TMEM115, ZNF579,
ORAI1, MIIP, LDLR, ARHGDIA, DHX37, TSR3, DUSP23, KIAA2013, TRIR, RALY, ZNF628, SCYL1, GNA11, TUBB4B, CTBP1, MAP1LC3A, FBXW5, TYK2, DRAP1, TUBB6, SLC75A1, ARHGAP39, SLX9, ABHD16B, DUSP14,
NOP2, NFKBIA, CDK2AP2, MPG, NOC4L, SSNA1, SPSB2, JOSD2, DPP7, OGFR, SAMD10, RFNG, SELENOH, DPH2, FAM174C, NINJ1, MCRIP1, CHMP1A, U2AF2, CANT1, GADD45A, STRN4, B4GALT3, NOP16, BAD,
CDC34, MACROD1, ATAD3B, TBL3, UBXN6, RP4-583P15.15, FBXL12, TSPO, TRABD, SCO2, GPR137, ENTR1, GIPC1, SLC39A3, COPE, YJU2, ZNF408, SDF4, UPF1, YIPF2, CBX4, AGTRAP, PPP1R18, MRPS34, CCDC137,
AURKAIP1, LYPLA2, POLR2L, AJM1, ABTB2, OAZ1, RRP1, MRPL12, LMAN2, ZNF524, GNB1L, CENPB, CPTP, PPP1R16A, POP7, TICAM1, FKRP, MYPOP, GTPBP6, SNRPB, SGTA, CYBA, ATP1B3, TXNDC11, SAMD1,
MRPL28, GNB2, IER5, SCRIB, CHCHD2, EMD, B3GAT3, GET4, FBXL15, MAD2L2, CEBPD, C11orf96, RABEP2, PHPT1, NHP2, P2RY11, SLC39A14, HSPB1, RIPK2, TSC22D4, FAAP100, WIZ, PTDSS2, NAA38, LRRC55,
PTP4A3, MARCHF3, CCDC106, HSPBP1, TM9SF1, RNH1, FAM222A, MAMDC4, SPINDOC, PPP1R37, FAM43B, MRPL4, MOB3C, CCDC124, CD274, PAXX, PFKL, ZFPL1, MRPL34, ECI1, PDLIM4, ZNHIT2, CSF1, SLC35A2, E4F1,
MAP1S, ZMYND19, THAP7, TNFRSF18, PTBP1, FDX2, C1orf159, LCN10, PRELID1, MRPS26, REXO4, NDUFA11, ZNF513, NTMT1, CIAO2B, SPATA2, COMMD5, DNLZ, ABHD17A, ALKBH7, DAPK3, ADRM1, TBCB, GAS2L1, TELO2
